Relations of Homo sapiens PODNL1 in curated interaction databases, through Pathway Commons

PODNL1 interacts with DVL2 (BioGRID) [PMID 34299191]; PRNP (BioGRID) [PMID 36543142].